Gene set: MP:0001175 abnormal lung morphology
Species: Mus musculus
Database: Enrichr library MGI Mammalian Phenotype 2017
Set type: genes associated with a phenotype

Genes (121):
Abca1, Abcb11, Abcg1, Acan, Adam17, Adgrf5, Akap12, Atf2, Atp2a1, Bid, Bloc1s6, Carm1, Cav1, Cav2, Cavin1, Cebpa, Celsr1, Cftr, Chd2, Clec1b, Col27a1, Col3a1, Cox4i2, Crb3, Crh,
Crhr1, Csf2, Cux1, Dbnl, Dhcr7, Dkc1, Dppa4, Epha3, Eprs1, Errfi1, Esr2, Fbln5, Fbn1, Fgf9, Fgfr2, Foxf1, Fras1, Frem2, Fstl1, Fzd3, Gata4, Glce, Hhip, Hook3, Hprt1,
Id1, Ift140, Ift27, Igf1, Igf2r, Igfbp3, Inpp5d, Itgb6, Kdm6b, Kl, Klf2, Lama5, Lhx4, Lipa, Lmnb1, Lpcat1, Ltb, Ltbp4, Meis1, Mfap4, Mgp, Mir155, Mmachc, Mmp14, Mycn,
Ncf1, Nfib, Nkx2-1, Nog, Nos3, Nox4, Npc1, Npc2, Nr3c1, Nubp1, Osr1, Pcsk1n, Pdgfa, Pdpn, Pecam1, Pkdcc, Plg, Plod3, Prdm16, Ptger4, Pthlh, Ptpn22, Ptpn6, Rel, Relb,
Robo1, Rspo2, Serpine1, Setd7, Sftpc, Sftpd, Socs2, Spta1, Syk, Tgfb1, Thbd, Thbs1, Tmem100, Tnf, Tnfsf11, Tns3, Top3b, Trps1, Vangl2, Wnt7b, ZNF275
